Compound: TINZAPARIN SODIUM
Species: Homo sapiens
Database: DGIdb

Targets (6):
- F10 (coagulation factor X): TdgClinicalTrial
- F2R (coagulation factor II thrombin receptor): NCI
- SERPINC1 (serpin family C member 1): activator; ChEMBL, GuideToPharmacology, TEND, TTD, TdgClinicalTrial
- SERPIND1 (serpin family D member 1): TEND, TdgClinicalTrial
- SERPINE1 (serpin family E member 1): NCI
- TFPI (tissue factor pathway inhibitor): NCI
